Plscr4
Mus musculus, miEAA, miRTarBase mature

microRNAs (2):
mmu-miR-15a-5p, mmu-miR-421-3p
